Gene set: negative regulation of transferase activity
Species: Homo sapiens
Database: Harmonizome dataset GO Biological Process Annotations 2025
Description: Any process that stops or reduces the rate of transferase activity, the catalysis of the transfer of a group, e.g. a methyl group, glycosyl group, acyl group, phosphorus-containing, or other groups, from a donor compound to an acceptor. (Gene Ontology, GO_0051348)
Link: http://amigo.geneontology.org/amigo/term/GO:0051348
Set type: biological process
Association: gene-biological process associations from curated gene annotations
Measurement: association by literature curation

Genes (20):
- PRDX3 (peroxiredoxin 3)
- GSK3A (glycogen synthase kinase 3 alpha)
- CDKN1C (cyclin dependent kinase inhibitor 1C)
- PHPT1 (phosphohistidine phosphatase 1)
- IRS2 (insulin receptor substrate 2)
- HNRNPU (heterogeneous nuclear ribonucleoprotein U)
- BAG5 (BAG cochaperone 5)
- FBXO5 (F-box protein 5)
- ZFP36 (ZFP36 zinc finger CCCH-type)
- ABL1 (ABL proto-oncogene 1, non-receptor tyrosine kinase)
- CDKN2A (cyclin dependent kinase inhibitor 2A)
- TINF2 (TERF1 interacting nuclear factor 2)
- GSK3B (glycogen synthase kinase 3 beta)
- BANF1 (barrier to autointegration nuclear assembly factor 1)
- CDKN1B (cyclin dependent kinase inhibitor 1B)
- EIF4A2 (eukaryotic translation initiation factor 4A2)
- NPRL2 (NPR2 like, GATOR1 complex subunit)
- XRCC1 (X-ray repair cross complementing 1)
- INPP5K (inositol polyphosphate-5-phosphatase K)
- DTX3L (deltex E3 ubiquitin ligase 3L)
